interleukin-7-mediated signaling pathway
Xenopus tropicalis, Gene Ontology annotations

The series of molecular signals initiated by interleukin-7 binding to its receptor on the surface of a cell, and ending with the regulation of a downstream cellular process, e.g. transcription.

Identifier: GO:0038111
Synonyms: IL-7-mediated signaling pathway; interleukin-7-mediated signalling pathway
Parent terms: is a cytokine-mediated signaling pathway; part of cellular response to interleukin-7
Aspect: biological process
Evidence codes: IBA biological aspect of ancestor

Genes annotated directly (1):
- il7r (interleukin 7 receptor): involved in, IBA
